GO term: Golgi cis cisterna
Species: Saccharomyces cerevisiae S288C
Database: Gene Ontology annotations
Description: The Golgi cisterna closest to the endoplasmic reticulum; the first processing compartment through which proteins pass after export from the ER.
Identifier: GO:0000137
Synonyms: Golgi apparatus cis cisterna
Parent terms: is a Golgi cisterna
Child terms with annotated genes: mannan polymerase complex (7); Golgi cis cisterna membrane (5)
Aspect: cellular component
Evidence codes: IBA biological aspect of ancestor; IDA direct assay; IEA electronic annotation

Genes annotated directly (7):
- FAR3 (Far3p): located in, IDA PMID:22782902
- OCH1 (initiation-specific alpha-1,6-mannosyltransferase): located in, IDA PMID:10189369; IDA PMID:1628616
- GOT1 (Got1p): is active in, IBA | located in, IDA PMID:10406798
- GEA1 (Arf family guanine nucleotide exchange factor GEA1): located in, IDA PMID:11294905; IEA
- ANP1 (Anp1p): located in, IDA PMID:9430634
- GEA2 (Arf family guanine nucleotide exchange factor GEA2): located in, IDA PMID:11294905; IEA
- MNN9 (mannosyltransferase complex subunit MNN9): located in, IDA PMID:9430634

Further genes annotated to more specific terms (9):
VAN1, YKT6, GOS1, SFT1, MSC2, SED5, MNN10, MNN11, HOC1
